Organism: Rattus norvegicus
Source: Gene Ontology annotations
Aspect: biological process
Evidence codes: IBA biological aspect of ancestor; IDA direct assay; IEA electronic annotation; IMP mutant phenotype; ISO sequence orthology

Genes annotated directly (5):
- Mtnr1b (melatonin receptor 1B): involved in, IMP PMID:18363673
- Pde10a (phosphodiesterase 10A): involved in, IBA
- Pde11a (phosphodiesterase 11A): involved in, IDA PMID:11502204; IBA
- Pde2a (phosphodiesterase 2A): involved in, IBA; ISO
- Thbs1 (thrombospondin 1): involved in, IEA; ISO

GO term: negative regulation of receptor guanylyl cyclase signaling pathway
Any process that decreases the rate, frequency or extent of receptor guanylyl cyclase signaling pathway.
Identifier: GO:0010754
Synonyms: negative regulation of cGMP-mediated signalling
Parent terms: is a negative regulation of signal transduction
Regulates: negatively regulates receptor guanylyl cyclase signaling pathway
